# HP_HYPERGLYCEMIA

Organism: Homo sapiens
Source: MSigDB 2026.2.Hs, Human Phenotype Ontology

Hyperglycemia. An increased concentration of glucose in the blood. [https://orcid.org/0000-0002-0736-9199]

Members (103):
PDX1, LRPPRC, SCLT1, SH2B1, HNF1A, NARS2, BBS1, BBIP1, MKS1, ZFP57, SHPK, STAT3, VHL, KIF1B, BBS9, BMP6, BBS10, ACAT1, GATA6, LZTFL1, GCK, SDHC, DLST, SDHA, SLC5A2,
RET, ENPP1, BBS4, HYMAI, PTF1A, BBS7, TTC8, FH, BCS1L, PLAAT3, AFF4, MKKS, SLC25A11, CEL, RFX6, EPAS1, WRN, DNMT3A, BBS2, IFT27, CEP19, INSR, HNF4A, CYC1, NOTCH3,
BLK, GYS2, PPARG, ADRA2A, INS, GCSH, KCNJ11, RIMS2, LMNA, IL6, SDCCAG8, PLAGL1, TMEM127, CACNA1S, ARMC5, SDHD, WDPCP, NF1, GLI3, PIK3R1, ZMPSTE24, BBS12, KCNJ18, SDHB, IFT74,
SDHAF2, HFE, NPHP1, PRORP, PAX4, PCYT1A, SCAPER, CEP290, NEUROD1, CFAP418, ARL6, MAX, TFG, KCNE3, ABCC8, MDH2, SCN4A, GABRA3, DYRK1B, KLF11, IFT172, APPL1, NEUROG3, SLC2A2, KHK,
TRIM32, ALMS1, BBS5

Exact source: HP:0003074
